microRNA set: mir-2392
Organism: Homo sapiens
Source: miEAA, miRBase Family precursor

microRNAs (1):
- hsa-mir-2392
